Organism: Homo sapiens
Source: Harmonizome dataset Phosphosite Textmining Biological Term Annotations
Set type: biological term
Association: protein-biological term associations by occurrence of biological term in abstracts of publications describing phosphosite on protein
Measurement: association by text-mining

Genes (101):
AKT1 APP ARHGAP31 AXIN1 BAD BAX BCLAF1 CCND1 CCND3 CDC25A CDH1 CDKN1A CEBPB CLASP2 CLOCK CREB1 CRMP1 CRY2 CTNNB1 CTNND2 DDX5 DLG4 DPYSL2 EEF2 EEF2K
EGFR EIF2AK2 EIF2B5 EPOR ESR1 ETS1 ETS2 FOXO1 FOXO3 FRAT1 GCM1 GSK3A GSK3B GYS1 HNRNPD IKBKB IRS1 IRS2 JUN KAT5 KLC2 LPCAT1 LRP6 MAFA MAP1B
MAP2 MAP3K11 MAPK1 MAPK14 MAPK3 MAPK8 MAPK9 MAPT MARK2 MCL1 MDM2 MTOR MYC MYCL MYD88 NEFL NFATC1 NFATC2 NFE2L2 NFKB1 NFKBIA NR3C1 PDGFRB PDPK1 PGR
PHLPP1 PPP1R16B PPP1R2 PPP2CA PRKAA1 PTK2 PXN RAD50 RASSF1 RB1 RELA RELB RPS6 RPS6KA1 RPS6KB1 SIK1 SIK2 SMAD2 SNAI1 SNAI2 SREBF1 STK38 STMN3 TBC1D4 TP53
XIAP

Gene set: gsk-3beta
